ribonucleoside diphosphate catabolic process
Homo sapiens, Gene Ontology annotations

The chemical reactions and pathways resulting in the breakdown of a ribonucleoside diphosphate, a compound consisting of a nucleobase linked to a ribose sugar esterified with diphosphate on the sugar.

Identifier: GO:0009191
Synonyms: ribonucleoside diphosphate breakdown; ribonucleoside diphosphate catabolism; ribonucleoside diphosphate degradation
Parent terms: is a nucleoside diphosphate catabolic process; is a ribonucleoside diphosphate metabolic process
Child terms with annotated genes: purine ribonucleoside diphosphate catabolic process (42); pyrimidine ribonucleoside diphosphate catabolic process (4)
Aspect: biological process
Evidence codes: IDA direct assay; IEA electronic annotation; TAS traceable author statement

Genes annotated directly (3):
- ENTPD3 (ectonucleoside triphosphate diphosphohydrolase 3): involved in, IDA PMID:10231536; IDA PMID:11300774; IDA PMID:9675246; IEA
- ENTPD8 (ectonucleoside triphosphate diphosphohydrolase 8): involved in, IDA PMID:16752921; IDA PMID:17095758; IEA
- NUDT5 (nudix hydrolase 5): involved in, TAS PMID:10722730; IDA PMID:18462755; IDA PMID:19699693; IDA PMID:21389046

Further genes annotated to more specific terms (45):
ADPGK ALDOA ALDOB ALDOC AMPD3 BPGM ENO1 ENO2 ENO3 ENO4 ENTPD1 ENTPD4 ENTPD5 ENTPD6 ENTPD7 FOXK1 FOXK2 GAPDH GAPDHS GCK GPI HK1 HK2 HK3 HKDC1
LDHA NT5E NUDT18 PFKFB1 PFKFB2 PFKFB3 PFKFB4 PFKL PFKM PFKP PGAM1 PGAM2 PGAM4 PGK1 PGK2 PGM1 PKLR PKM TPI1 UCP2
